ketone metabolic process
Candida parapsilosis CDC317, Gene Ontology annotations

The chemical reactions and pathways involving any of a class of organic compounds that contain the carbonyl group, CO, and in which the carbonyl group is bonded only to carbon atoms, as carried out by individual cells. The general formula for a ketone is RCOR, where R and R are alkyl or aryl groups.

Identifier: GO:0042180
Synonyms: ketone metabolism
Parent terms: is a metabolic process
Child terms with annotated genes: ketone biosynthetic process (2); quinone metabolic process (2)
Aspect: biological process
Evidence codes: IDA direct assay

Genes annotated directly (2):
- CPR-C1: acts upstream of or within, IDA PMID:14593510
- CPR-C2: acts upstream of or within, IDA PMID:14593510

Further genes annotated to more specific terms (2):
CPAR2_301620, ABC1
